PMC3241972__F1
Homo sapiens, Harmonizome dataset PFOCR Pathway Figure Associations 2024

TOR in the immune system (Pathway Figure Optical Character Recognition, )

Study: PMC3241972
Link: https://pfocr.wikipathways.org/figures/PMC3241972__F1.html
Set type: pathway
Association: protein-pathway associations extracted from figures in published literature
Measurement: association by literature curation

Genes (8):
DEPTOR, EIF4E, MLST8, MTOR, RHEB, RICTOR, TSC1, TSC2
